# Integrin alphav-beta3 complex

Organism: Homo sapiens
Source: Enrichr library Jensen COMPARTMENTS
Set type: proteins located in a subcellular compartment
Resource: http://compartments.jensenlab.org/

Genes (142):
- EDIL3 (EGF like and discoidin domains 3)
- GAL3ST2 (galactose-3-O-sulfotransferase 2)
- OMD (osteomodulin)
- SPP1 (secreted phosphoprotein 1)
- TP53 (tumor protein p53)
- NLRP14 (NLR family pyrin domain containing 14)
- LOC728888
- CALCR (calcitonin receptor)
- CSK (C-terminal Src kinase)
- MFAP5 (microfibril associated protein 5)
- FOS (Fos proto-oncogene, AP-1 transcription factor subunit)
- CCN2 (cellular communication network factor 2)
- EMX2 (empty spiracles homeobox 2)
- IGF1 (insulin like growth factor 1)
- ESCO2 (establishment of sister chromatid cohesion N-acetyltransferase 2)
- PTGS2 (prostaglandin-endoperoxide synthase 2)
- F3 (coagulation factor III, tissue factor)
- MMP2 (matrix metallopeptidase 2)
- RALGDS (ral guanine nucleotide dissociation stimulator)
- MAPK3 (mitogen-activated protein kinase 3)
- C9J9V8
- THBS1 (thrombospondin 1)
- FGF13 (fibroblast growth factor 13)
- CSF1 (colony stimulating factor 1)
- NECTIN1 (nectin cell adhesion molecule 1)
- MIOX (myo-inositol oxygenase)
- TIMP2 (TIMP metallopeptidase inhibitor 2)
- RTN4R (reticulon 4 receptor)
- KDR (kinase insert domain receptor)
- SIRPA (signal regulatory protein alpha)
- CD47 (CD47 molecule)
- HIF1A (hypoxia inducible factor 1 subunit alpha)
- NPIPA1 (nuclear pore complex interacting protein family member A1)
- ACP5 (acid phosphatase 5, tartrate resistant)
- UBASH3A (ubiquitin associated and SH3 domain containing A)
- CSF1R (colony stimulating factor 1 receptor)
- GOLPH3 (golgi phosphoprotein 3)
- PLAUR (plasminogen activator, urokinase receptor)
- ESAM (endothelial cell adhesion molecule)
- GUK1 (guanylate kinase 1)
- RHOG (ras homolog family member G)
- ITGB3 (integrin subunit beta 3)
- L1CAM (L1 cell adhesion molecule)
- RAB11FIP1 (RAB11 family interacting protein 1)
- HOXD3 (homeobox D3)
- RHOA (ras homolog family member A)
- ICAM1 (intercellular adhesion molecule 1)
- ITGAV (integrin subunit alpha V)
- HOXA11 (homeobox A11)
- PTPN11 (protein tyrosine phosphatase non-receptor type 11)
- TNF (tumor necrosis factor)
- VCL (vinculin)
- PSMC2 (proteasome 26S subunit, ATPase 2)
- PXN (paxillin)
- MCAM (melanoma cell adhesion molecule)
- VEGFA (vascular endothelial growth factor A)
- VAV3 (vav guanine nucleotide exchange factor 3)
- FNTA (farnesyltransferase, CAAX box, subunit alpha)
- EGF (epidermal growth factor)
- ANGPT2 (angiopoietin 2)
- ITGB1 (integrin subunit beta 1)
- BCAR1 (BCAR1 scaffold protein, Cas family member)
- SHC1 (SHC adaptor protein 1)
- HMGN4 (high mobility group nucleosomal binding domain 4)
- CD34 (CD34 molecule)
- CDH1 (cadherin 1)
- TINAG (tubulointerstitial nephritis antigen)
- GRB2 (growth factor receptor bound protein 2)
- BHLHE22 (basic helix-loop-helix family member e22)
- PTK2B (protein tyrosine kinase 2 beta)
- ITGA5 (integrin subunit alpha 5)
- TNC (tenascin C)
- HOXA10 (homeobox A10)
- SELE (selectin E)
- MMP14 (matrix metallopeptidase 14)
- HOXB3 (homeobox B3)
- AKT1 (AKT serine/threonine kinase 1)
- IRS1 (insulin receptor substrate 1)
- MAP3K1 (mitogen-activated protein kinase kinase kinase 1)
- PRKD1 (protein kinase D1)
- TUBB4A (tubulin beta 4A class IVa)
- PTK2 (protein tyrosine kinase 2)
- MELTF (melanotransferrin)
- TNFSF11 (TNF superfamily member 11)
- MAP2K7 (mitogen-activated protein kinase kinase 7)
- CCN1 (cellular communication network factor 1)
- COL18A1 (collagen type XVIII alpha 1 chain)
- SDC1 (syndecan 1)
- ANGPTL3 (angiopoietin like 3)
- CD44 (CD44 molecule (IN blood group))
- LHX9 (LIM homeobox 9)
- LBX1 (ladybird homeobox 1)
- MMP9 (matrix metallopeptidase 9)
- THRB (thyroid hormone receptor beta)
- GAL3ST3 (galactose-3-O-sulfotransferase 3)
- IL2RG (interleukin 2 receptor subunit gamma)
- VTN (vitronectin)
- HBEGF (heparin binding EGF like growth factor)
- SYK (spleen associated tyrosine kinase)
- GP1BA (glycoprotein Ib platelet subunit alpha)
- GAL3ST1 (galactose-3-O-sulfotransferase 1)
- MMP13 (matrix metallopeptidase 13)
- VWF (von Willebrand factor)
- TIMP1 (TIMP metallopeptidase inhibitor 1)
- BMERB1 (bMERB domain containing 1)
- CHUK (component of inhibitor of nuclear factor kappa B kinase complex)
- PVR (PVR cell adhesion molecule)
- TEK (TEK receptor tyrosine kinase)
- ELN (elastin)
- ILK (integrin linked kinase)
- NFKBIA (NFKB inhibitor alpha)
- DCLK3 (doublecortin like kinase 3)
- SRC (SRC proto-oncogene, non-receptor tyrosine kinase)
- ICAM4 (intercellular adhesion molecule 4 (Landsteiner-Wiener blood group))
- PLAU (plasminogen activator, urokinase)
- ITGA2B (integrin subunit alpha 2b)
- HBA1 (hemoglobin subunit alpha 1)
- HOXB2 (homeobox B2)
- ADAM23 (ADAM metallopeptidase domain 23)
- MAP2K1 (mitogen-activated protein kinase kinase 1)
- FLT1 (fms related receptor tyrosine kinase 1)
- FGF2 (fibroblast growth factor 2)
- ANGPT1 (angiopoietin 1)
- IBSP (integrin binding sialoprotein)
- RAF1 (Raf-1 proto-oncogene, serine/threonine kinase)
- 61E3
- ADAM15 (ADAM metallopeptidase domain 15)
- SERPINE1 (serpin family E member 1)
- BCL2L14 (BCL2 like 14)
- TGFB1 (transforming growth factor beta 1)
- RAB4A (RAB4A, member RAS oncogene family)
- JUN (Jun proto-oncogene, AP-1 transcription factor subunit)
- SPARC (secreted protein acidic and cysteine rich)
- IGF1R (insulin like growth factor 1 receptor)
- MFGE8 (milk fat globule EGF and factor V/VIII domain containing)
- VCAM1 (vascular cell adhesion molecule 1)
- FBN1 (fibrillin 1)
- CTSK (cathepsin K)
- KLKB1 (kallikrein B1)
- PLEKHM1 (pleckstrin homology and RUN domain containing M1)
- ITGA9 (integrin subunit alpha 9)
- ITGA3 (integrin subunit alpha 3)
